ZDHHC13 (Homo sapiens): relations recorded in curated interaction databases

ZDHHC13 interacts with ACRBP (BioGRID) [PMID 33961781]; ARSL (BioGRID) [PMID 33961781]; ATP13A3 (BioGRID) [PMID 33961781]; B3GAT3 (BioGRID) [PMID 33961781]; C3AR1 (IntAct/BioGRID) [PMID 28514442, 33961781]; CCR6 (BioGRID) [PMID 33961781]; CD83 (IntAct/BioGRID) [PMID 28514442, 33961781]; CRLF2 (BioGRID) [PMID 33961781]; CTXN1 (BioGRID) [PMID 33961781]; CX3CL1 (BioGRID) [PMID 33961781]; DGCR2 (BioGRID) [PMID 33961781]; DNAJC5 (BioGRID) [PMID 33961781]; DNAJC5B (BioGRID) [PMID 33961781]; FFAR1 (BioGRID) [PMID 33961781]; GPR17 (BioGRID) [PMID 33961781]; GPR35 (BioGRID) [PMID 33961781]; HNRNPL (BioGRID) [PMID 28611215]; IPPK (IntAct/BioGRID) [PMID 28514442, 33961781]; KRTCAP3 (BioGRID) [PMID 33961781]; LPAR1 (BioGRID) [PMID 33961781]; MRAP2 (IntAct/BioGRID) [PMID 28514442, 33961781]; NRAS (IntAct/BioGRID) [PMID 30194290, 30639242]; PIGH (BioGRID) [PMID 33961781]; PLAC8L1 (BioGRID) [PMID 33961781]; PLD3 (BioGRID) [PMID 35007762].
ZDHHC13 interacts with PLSCR4 (BioGRID) [PMID 33961781]; PRKN (BioGRID) [PMID 35256949]; RAB7A (BioGRID) [PMID 34432599]; RIGI (BioGRID) [PMID 32513696]; RNF149 (BioGRID) [PMID 33961781]; S1PR4 (BioGRID) [PMID 33961781]; SCAP (BioGRID) [PMID 33961781]; SCGN (BioGRID) [PMID 33961781]; SPINT2 (IntAct/BioGRID) [PMID 26186194, 28514442, 33961781]; SPRED2 (BioGRID) [PMID 33961781]; SPRY2 (BioGRID) [PMID 33961781]; SPRY4 (BioGRID) [PMID 33961781]; STARD3NL (BioGRID) [PMID 33961781]; SYNGR1 (BioGRID) [PMID 33961781]; TACR3 (BioGRID) [PMID 33961781]; TGOLN2 (BioGRID) [PMID 35696571]; TMED2 (BioGRID) [PMID 33961781]; TMEM9 (BioGRID) [PMID 33961781]; TRIM66 (BioGRID) [PMID 31753913]; TRIM67 (BioGRID) [PMID 36215168]; TSPAN15 (BioGRID) [PMID 33961781]; TSPAN18 (BioGRID) [PMID 33961781]; VIPR1 (BioGRID) [PMID 33961781]; VIPR2 (BioGRID) [PMID 33961781]; WBP1 (IntAct/BioGRID) [PMID 26186194, 28514442, 33961781].